GO term: mitochondrial tyrosyl-tRNA aminoacylation
Species: Macaca mulatta
Database: Gene Ontology annotations
Description: The process of coupling tyrosine to tyrosyl-tRNA in a mitochondrion, catalyzed by tyrosyl-tRNA synthetase. In tRNA aminoacylation, the amino acid is first activated by linkage to AMP and then transferred to either the 2'- or the 3'-hydroxyl group of the 3'-adenosine residue of the tRNA.
Identifier: GO:0070184
Parent terms: is a tyrosyl-tRNA aminoacylation; is a tRNA aminoacylation for mitochondrial protein translation
Aspect: biological process
Evidence codes: IEA electronic annotation

Genes annotated directly (1):
- YARS2 (tyrosyl-tRNA synthetase 2): involved in, IEA
